GO term: phosphoribosylaminoimidazolecarboxamide formyltransferase activity
Species: Caenorhabditis elegans
Database: Gene Ontology annotations
Description: Catalysis of the reaction: 10-formyltetrahydrofolate + 5'-phosphoribosyl-5-amino-4-imidazolecarboxamide = tetrahydrofolate + 5'-phosphoribosyl-5-formamido-4-imidazolecarboxamide.
Identifier: GO:0004643
Parent terms: is a hydroxymethyl-, formyl- and related transferase activity
Aspect: molecular function
Evidence codes: IBA biological aspect of ancestor; IDA direct assay; IEA electronic annotation

Genes annotated directly (1):
- atic-1 (Bifunctional purine biosynthesis protein ATIC;Phosphoribosylaminoimidazolecarboxamide formyltransferase): enables, IDA PMID:29414769; IEA; IBA
